decreased follicular dendritic cell number
Mus musculus, Mouse Genome Informatics, Mammalian Phenotype annotations of single-gene genotypes

reduced number of cells with extensive dendritic processes found in the B cell areas (primary follicles and germinal centers) of lymphoid tissue; follicular dendritic cells have Fc receptors and C3b receptors, and hold antigen in the form of immune complexes on their surfaces for long periods and can present antigen to B cells during an immune response

Identifier: MP:0008200
Synonyms: decreased number of follicular dendritic cells; reduced follicular dendritic cell number
Parent terms: is a abnormal follicular dendritic cell morphology
Child terms with annotated genes: absent follicular dendritic cells (8)

Genes whose perturbation gives this phenotype (3):
- Tnf (tumor necrosis factor): Tnf<tm1Jods>/Tnf<tm1Jods> PMID:9368616; Tnf<M1Btlr>/Tnf<M1Btlr> PMID:16751399; Tnf<M1Btlr>/Tnf<+> PMID:16751399
- Pcsk1 (proprotein convertase subtilisin/kexin type 1): Pcsk1<tm1Dfs>/Pcsk1<tm1Dfs> PMID:22396549
- Dock8 (dedicator of cytokinesis 8): Dock8<tm1Ysfk>/Dock8<tm1Ysfk> PMID:22461490

Further genes annotated to more specific terms (7):
- Ighm (immunoglobulin heavy constant mu)
- Cxcr5 (C-X-C motif chemokine receptor 5)
- Map3k14 (mitogen-activated protein kinase kinase kinase 14)
- Tnfrsf1a (tumor necrosis factor receptor superfamily, member 1a)
- Ltbr (lymphotoxin B receptor)
- Cxcl13 (C-X-C motif chemokine ligand 13)
- Ltb (lymphotoxin B)
